GO term: female sex differentiation
Species: Mus musculus
Database: Gene Ontology annotations
Description: The establishment of the sex of a female organism by physical differentiation.
Identifier: GO:0046660
Parent terms: is a sex differentiation; part of multicellular organism development
Child terms with annotated genes: female genitalia development (20); development of animal secondary female sexual characteristics (10); development of primary female sexual characteristics (132)
Aspect: biological process
Evidence codes: IEA electronic annotation; IEP expression pattern

Genes annotated directly (15):
- Mir138-2 (microRNA 138-2): acts upstream of or within, IEP PMID:23946534
- Mir182 (microRNA 182): acts upstream of or within, IEP PMID:23946534
- Mir672 (microRNA 672): acts upstream of or within, IEP PMID:23946534
- Mir135a-1 (microRNA 135a-1): acts upstream of or within, IEP PMID:23946534
- Mir878 (microRNA 878): acts upstream of or within, IEP PMID:23946534 | involved in, IEA
- Mir742 (microRNA 742): acts upstream of or within, IEP PMID:23946534
- Mir135a-2 (microRNA 135a-2): acts upstream of or within, IEP PMID:23946534
- Mir471 (microRNA 471): acts upstream of or within, IEP PMID:23946534
- Mir96 (microRNA 96): acts upstream of or within, IEP PMID:23946534
- Mir880 (microRNA 880): acts upstream of or within, IEP PMID:23946534
- Mir183 (microRNA 183): acts upstream of or within, IEP PMID:23946534
- Mir741 (microRNA 741): acts upstream of or within, IEP PMID:23946534
- Mir881 (microRNA 881): acts upstream of or within, IEP PMID:23946534 | involved in, IEA
- Mir138-1 (microRNA 138-1): acts upstream of or within, IEP PMID:23946534
- Mir743 (microRNA 743): acts upstream of or within, IEP PMID:23946534

Further genes annotated to more specific terms (153):
Abcb1a Abcb1b Abcg2 Adamts1 Adcyap1 Adrm1 Afp Agt Ahr Akap8 Amh Amhr2 Angpt1 Areg Arid5b Arrb1 Arrb2 Atm Axl Bak1 Bax Bcas2 Bcl2 Bcl2l1 Bmp4
Bmpr1b Brca2 Casp2 Casp3 Ccdc182 Cebpb Chd7 Col9a3 Csmd1 Ctnna1 Cyp19a1 Dach1 Dach2 Dmc1 Dmrta1 Edn2 Eif2b2 Eif2b4 Eif2b5 Ereg Ermp1 Esr1 Esr2 Fanca Fancb
Fance Fancf Fancg Fgf10 Fgf7 Foxc1 Foxl2 Foxo3 Fshb Fshr Fst Fzd4 Gas2 Gpr149 Grk2 Hyal3 Idh1 Immp2l Inha Inhba Inhbb Irf2bpl Kdr Kit Kitl
Lep Lfng Lhb Lhcgr Lhfpl2 Lhx1 Lhx8 Lhx9 Lrp2 Lsm14b Med1 Mertk Mmp14 Mmp19 Mmp2 Msh4 Myh9 Ncoa3 Nefh Nell2 Nobox Nos3 Notch1 Nppc Npr2
Nr2f2 Nr5a1 Nr5a2 Nrip1 Nup107 Oas1d Pcyt1b Pde4d Pdgfra Pgr Phb1 Phb2 Pla2g4a Plekha1 Ptprn Ptx3 Qsox2 Rbp4 Scaper Schip1 Serpine1 Sfrp1 Sgpl1 Sirt1 Slit2
Slit3 Smad4 Sod1 Sohlh1 Sohlh2 Spo11 Sprr2d Src Srd5a2 Stat5a Stat5b Stra6 Tacr3 Taf4 Tbx3 Tgfb1 Tiparp Tnfaip6 Trp63 Tyro3 Ubb Ube3a Vegfa Vgf Wnt4
Wnt5a Zfp830 Zfx
